alpha-mannosidosis
Caenorhabditis elegans, Alliance of Genome Resources disease annotations

A lysosomal storage disease that has material basis in deficiency of the alpha-D-manosidase enzyme resulting in the impairment of cell function from a build up of complex sugars derived from glycoproteins in the lysosome.

Identifier: DOID:3413
Synonyms: alpha-D-mannosidosis; alpha mannosidase B deficiency; alpha-mannosidase deficiencies; alpha-mannosidase deficiency; alpha-Mannosidoses; alpha-mannosidosis, type I
Parent terms: is a Mannosidase Deficiency Diseases
Evidence codes: IEA electronic annotation

Associated genes (1):
- aman-1 (Alpha-mannosidase): implicated via orthology, IEA based on MAN2B1 (Hsa), Man2b1 (Mmu)
